# terazosin

Organism: Homo sapiens
Source: DSigDB
Evidence: approved drug, PubChem bioassay activity

Targets (15):
- ADRA2C (adrenoceptor alpha 2C): IC50 6.042 uM
- ADRA2A (adrenoceptor alpha 2A): Ki 3.702 uM; IC50 13.832 uM
- CYP2C9 (cytochrome P450 family 2 subfamily C member 9)
- SLC22A1 (solute carrier family 22 member 1): IC50 23.7 uM
- CYP2C19 (cytochrome P450 family 2 subfamily C member 19)
- CYP1A2 (cytochrome P450 family 1 subfamily A member 2)
- ADRA1D (adrenoceptor alpha 1D): Ki 0.0035 uM; IC50 0.017 uM
- CYP3A4 (cytochrome P450 family 3 subfamily A member 4)
- CYP2D6 (cytochrome P450 family 2 subfamily D member 6 (gene/pseudogene))
- KCNH2 (potassium voltage-gated channel subfamily H member 2): IC50 17.7828 uM
- ADRA2B (adrenoceptor alpha 2B): Ki 0.418 uM; IC50 0.428 uM
- ADRA1A (adrenoceptor alpha 1A): Ki 0.0073 uM
- HTT (huntingtin): Potency 4.4668 uM
- ADRA1B (adrenoceptor alpha 1B): Ki 0.0022 uM
- SLC5A7 (solute carrier family 5 member 7)
